# otopalatodigital syndrome type 2

Organism: Xenopus tropicalis
Source: Alliance of Genome Resources disease annotations
Evidence codes: IEA electronic annotation

An otopalatodigital syndrome spectrum disorder characterized by disabling skeletal anomalies and variable malformations in the hindbrain, heart, intestines, and kidneys that frequently lead to perinatal death in males and less severe phenotypes in females that has material basis in hemizygous or heterozygous mutation in exons 3, 4, or 5 in males or exons 28 or 29 in females of the FLNA gene on chromosome Xq28.

Associated genes (1):
- flna (filamin A): implicated via orthology, IEA based on FLNA (Hsa)

Identifier: DOID:0111784
Synonyms: Andre syndrome; Faciopalatoosseous syndrome; FPO; OPD2; OPD II Syndrome; OPD Syndrome 2
Parent terms: is a X-linked dominant disease; is a otopalatodigital syndrome spectrum disorder
